# KLF16 (KLF transcription factor 16)

Organism: Homo sapiens
Source: ChEA3, GTEx co-expression library
Content: the 300 genes whose expression follows the factor's most closely across GTEx samples

Co-expressed genes (300):
PRR7, CCM2, CTXN1, FBXL16, CDK5, AP1S1, RGS14, CYP46A1, NECAB2, FKBP1B, YJEFN3, SMIM45, CACNA1E, DLGAP3, KCTD17, JAKMIP1, SOWAHA, LINGO3, PLPPR3, WNT10B, LMTK3, HSPBP1, CAMKV, KCNK4, SH2D5,
ARF3, GPR27, STK32C, PSD, C1QTNF4, PRKCB, TRPM2, BTBD9, MMP17, C2CD2L, FOXG1, SNX32, ADGRB2, CACNG4, SHISA7, LINC01551, MAST3, PPP3R1, ACTR3B, BCR, NCDN, SLC25A23, PPP1R16B, RPRML, GNG7,
BAIAP2-DT, RGS20, RIMS4, PPP1R9B, GRIN2B, ICAM5, KCNAB2, KCNF1, SYT5, SEPTIN5, HPCA, NACC1, MAPK1, RASGEF1A, NSG2, PTPN5, AKAP5, HTR6, ARNT2, DCTN1-AS1, KCNH3, MAP3K10, NAGPA, DLG4, KLHL2,
PRKCG, LRTM2, SP9, NGEF, JPH3, ADORA2A, SLC1A2, ATP2B1-AS1, ITPKA, EIPR1, NETO2, SNN, ADGRB1, LZTS1, PPP1R1B, TMEM158, JPH4, LMF1, CACNG3, DPF1, DLL3, PIANP, PPP2R2B, SEMA6B, HCN2,
PPP2R2C, LINC00290, TUNAR, KCNH4, ARHGEF4, CDH4, PPP3CA, CRACDL, PRMT8, MLF2, LRRC7, LRRTM1, CASKIN1, ST8SIA3, SNTG1, GABRA4, NCAN, CFAP20DC-AS1, GNAL, PDE1B, NR2E1, KIRREL3, EFNB3, KCNQ3, SNAI3-AS1,
PRRT3, RNF175, SOX1-OT, CELF5, GABRA2, GRM3, SPEF1, CDK5R2, TMEM121B, MATK, CSPG5, LAGE3, DRD1, SLC32A1, NETO1, HAR1B, CA11, ELFN2, LAMP5, LINC01122, GABRA5, DNAJC5, CCDC106, CDKN2D, GAD2,
TSPAN7, KCNIP1, SSBP4, CHRM1, CAMK1D, CAMK1G, SYNDIG1L, SFXN5, OTOF, OBSCN-AS1, ADAP1, ARPP19, DMTN, GPC5, ATP2B1, ASPNAT, RUNDC3A, PLPPR1, FAM171B, GPR6, C2orf80, GRIA3, LINC01250, LIN28B-AS1, KIAA0319,
WNT7A, HHIPL1, IDNK, C4orf50, LINC01616, AMPD2, SNPH, SMAD4, HSD11B1L, DGKB, NRGN, PLPPR5, DDA1, LGI1, SLC68A1, RASL10A, SIRPA, DEAF1, PALM, KCNJ4, PTPRN2, ZMAT2, DLX6, CTNND2, CAMKK1,
PPP4R4, LRRC4B, PLPPR4, ANKRD34B, ABR, TFPT, SYNPR, GNAO1, DACH2, CHRNB2, TMEM121, OSTM1-AS1, ATXN7L3, MGAT5B, MIEN1, WIPF2, SIX3-AS1, ABHD8, HRH3, ARPP21, KIF21B, TMBIM7P, THY1, RAB40B, NCS1,
CIT, AMZ1, ASTN1, PDZD4, DGKZ, LINC02282, ELMOD1, MAPK3, CNIH2, RESP18, CYFIP2, KCNN1, PCDH8, AGAP2, CPLX1, RNF208, CGREF1, ACBD7, LINC02525, MLC1, THRA, FXYD7, IDS, CYRIA, INSYN2A,
LRRC10B, DLGAP2, AJAP1, FBXO41, KATNB1, GABRB3, HAGHL, GSK3A, ANKS1B, NYAP1, KCTD4, TMEM132D, CPNE6, OTUB1, SLC6A1, ENTREP2, CHRM4, MT3, LRP3, NRSN1, FBXL19, ANO3, PLPPR2, DLG2, PIK3R2,
DCX, LHX2, ASPHD1, CORT, ATP6V0C, NLGN3, BCAN, SORCS3, CTNNA2, SPATA2L, MIR9-1HG, KIAA0930, PCP4, CARMIL2, DDN, WNT1, CCDC85B, STMN3, MYT1L, TTYH1, OPRL1, CDH9, PACSIN1, LINC02346, SIPA1L1
